Organism: Mus musculus
Source: Alliance of Genome Resources disease annotations
Evidence codes: IEA electronic annotation; TAS traceable author statement

Associated genes (24):
- Ccn2 (cellular communication network factor 2): marker via orthology, IEA based on Ccn2 (Rno)
- Des (desmin): implicated via orthology, IEA based on DES (Hsa)
- Map2k3 (mitogen-activated protein kinase kinase 3): implicated via orthology, IEA based on MAP2K3 (Hsa)
- Map2k6 (mitogen-activated protein kinase kinase 6): implicated via orthology, IEA based on MAP2K6 (Hsa)
- Myh1 (myosin, heavy polypeptide 1, skeletal muscle, adult): implicated via orthology, IEA based on Mhc (Dme)
- Myh13 (myosin, heavy polypeptide 13, skeletal muscle): implicated via orthology, IEA based on Mhc (Dme)
- Myh15 (myosin, heavy chain 15): implicated via orthology, IEA based on Mhc (Dme)
- Myh2 (myosin, heavy polypeptide 2, skeletal muscle, adult): implicated via orthology, IEA based on Mhc (Dme)
- Myh3 (myosin, heavy polypeptide 3, skeletal muscle, embryonic): implicated via orthology, IEA based on Mhc (Dme)
- Myh4 (myosin, heavy polypeptide 4, skeletal muscle): implicated via orthology, IEA based on Mhc (Dme)
- Myh6 (myosin, heavy polypeptide 6, cardiac muscle, alpha): implicated via orthology, IEA based on Mhc (Dme)
- Myh7 (myosin, heavy polypeptide 7, cardiac muscle, beta): implicated via orthology, IEA based on Mhc (Dme)
- Myh7b (myosin, heavy chain 7B, cardiac muscle, beta): implicated via orthology, IEA based on Mhc (Dme)
- Myh8 (myosin, heavy polypeptide 8, skeletal muscle, perinatal): implicated via orthology, IEA based on Mhc (Dme)
- Myl3 (myosin, light polypeptide 3): implicated via orthology, IEA based on MYL3 (Hsa)
- Mypn (myopalladin): implicated, TAS (Mypn<tm1.1Epu>) PMID:25541130
- Prkcd (protein kinase C, delta): marker via orthology, IEA based on Prkcd (Rno)
- Scd1 (stearoyl-Coenzyme A desaturase 1): implicated via orthology, IEA based on Desat1 (Dme)
- Scd2 (stearoyl-Coenzyme A desaturase 2): implicated via orthology, IEA based on Desat1 (Dme)
- Scd3 (stearoyl-coenzyme A desaturase 3): implicated via orthology, IEA based on Desat1 (Dme)
- Scd4 (stearoyl-coenzyme A desaturase 4): implicated via orthology, IEA based on Desat1 (Dme)
- Tnni3 (troponin I, cardiac 3): implicated, TAS (Tg(Myh6-Tnni3*R193H)594Jmme) PMID:22683325; TAS (Tg(Myh6-Tnni3*R193H)42Xhu) PMID:17027633 | implicated via orthology, IEA based on TNNI3 (Hsa)
- Tnnt2 (troponin T2, cardiac): implicated via orthology, IEA based on TNNT2 (Hsa)
- Wrn (Werner syndrome RecQ like helicase): marker via orthology, IEA based on WRN (Hsa)

Further genes annotated to more specific terms (7):
- Ace (angiotensin I converting enzyme)
- Ccl2 (C-C motif chemokine ligand 2)
- Flnc (filamin C, gamma)
- Kif20a (kinesin family member 20A)
- Uts2 (urotensin 2)
- Uts2r (urotensin 2 receptor)
- Vwf (Von Willebrand factor)

Disease: restrictive cardiomyopathy
An intrinsic cardiomyopathy characterized by impaired ventricular filling, with normal or decreased diastolic volume of either or both ventricles typically resulting from increased stiffness of the myocardium.
Identifier: DOID:397
Synonyms: constrictive cardiomyopathy; primary restrictive cardiomyopathy; RCM; restrictive cardiomyopathies
Parent terms: is a intrinsic cardiomyopathy
Child terms with annotated genes: familial restrictive cardiomyopathy 6 (1); hypertrophic cardiomyopathy 26 (1); familial restrictive cardiomyopathy 1 (1); familial restrictive cardiomyopathy 3 (1); endomyocardial fibrosis (6)
